Organism: Rattus norvegicus
Source: Gene Ontology annotations
Aspect: molecular function
Evidence codes: IEA electronic annotation; ISO sequence orthology; ISS sequence or structural similarity

Genes annotated directly (3):
- Adprs (ADP-ribosylserine hydrolase): enables, IEA; ISO
- Macrod1 (mono-ADP ribosylhydrolase 1): enables, IEA; ISS
- Oard1 (O-acyl-ADP-ribose deacylase 1): enables, ISO

GO term: O-acetyl-ADP-ribose deacetylase activity
Catalysis of the reaction O-acetyl-ADP-ribose + H2O = ADP-ribose + acetate. Removes the acetyl group from either the 2'' or 3'' position of O-acetyl-ADP-ribose.
Identifier: GO:0061463
Parent terms: is a deacetylase activity; is a carboxylic ester hydrolase activity
